Transcription factor: ZNF706 (zinc finger protein 706)
Species: Homo sapiens
Database: ChEA3 tissue library, hematopoietic
Content: genes co-expressed with the factor in samples of this tissue

Co-expressed genes (300):
RP5-1174J21.2, IQCK, CTD-2139B15.1, SLC44A3, USP9YP5, TRIM34, WBP1LP1, ZBTB6, TAF9BP1, RP13-122B23.9, CNOT7, CCDC32, RP11-466G12.2, ASB13, SLC26A3, TDRD3, NKX6-3, RP11-210K20.6, RPL7AP65, ENPP7P10, ENPP7P14, AMD1P3, AC083822.2, RPS15AP36, HIGD1AP12,
UHRF2P1, RP11-671M22.4, FBXO41, RP11-460N20.3, PRKCZ, LRRC26, AC108059.2, DEFB109D, TVP23B, RP11-299J3.6, RACK1, ZNF33B, RPL21P121, NDUFA5P11, GNG5, NDUFA1, TPTE2, MRFAP1L1, RP11-613F22.6, HMGB3P20, CTD-2012J19.2, RP11-331H13.1, METAP1, ODR4, SNRPGP3,
RP11-136H13.2, SEPTIN7P4, LRIT1, RP11-251G23.2, NDUFA5P12, ZNF252P, GS1-124K5.10, RP11-12D24.6, RP11-338C15.2, DUSP23, RP1-177A13.1, IGBP1P3, SMG1P2, MPZL2, BUD23, AC007908.1, SPACDR, RP11-369G6.2, CNGA4, AK3P3, RPS4XP4, SNX32, HMGB1P31, RP11-680L20.1, MRPL43,
ISCA1, NT5DC1, AC005779.2, INO80D, RP11-108K14.8, CCNH, RPL23A, MANSC4, ZNF449, SMG1P5, RP11-132M7.2, RP11-508N22.11, MRPL52, RPL15, ARSLP1, RPL7, NECTIN4, WDR83OS, PHF5AP1, LIPT1, VPS33B, NUDT19, TOMM5, DNAJB6, SDF2,
GHC-210E9.2, OR4A6P, AC093838.4, USP32P2, LAMTOR2, LINS1, PPIAL4C, BTBD10, FANCF, NEDD8, KIRREL3, MRPS31, RPL31P57, SNX5, AC016894.1, ZGLP1, UBE2N, SELENOF, PTCD3, AIFM2, C3orf49, CNIH4, RP1-228P16.7, RPS14, PLPP5,
WHR1, MCTS1, COX17, AC004381.8, RP11-407P2.1, KLF9, TMEM14EP, RPS18, ART2P, OCEL1, GAGE10, CLPP, UBXN2B, BIRC7, RBMX2P5, PHAX, PPT2, NDUFS4, GJC3, RP11-249L21.4, RPL23, BICDL2, AC009133.22, IGHV1OR15-3, GPX5,
NDUFB6, CR848007.5, NDE1P2, EEF1B2P3, SELENOT, ZNF823, F2RL2, SMG1P4, ACSM1, MAP2K4P1, RPL10P3, UQCR10, UCHL3, RP11-662B19.1, RBIS, GTF2A2, COX6C, AC096582.9, CR769776.3, RPSAP61, RPL41, AC006994.1, C8orf44, MTLN, SMIM10,
UTP14A, ACTP1, ADAM9, GAB3, FXN, PSMB1, SHROOM2P1, PHLDB2, RP11-1221G12.2, OTUD4P1, DEFB109A, UGT1A6, HDDC2, SLC25A21, ANKRD30BP1, PSMA3, GOLGA7, OMG, RP11-18O11.2, ATP5MC1, FDX2, TMEM59, SNRPC, MAP9, RP11-408P14.1,
TNFSF10, RP11-318G8.2, CEP290, ACADM, B9D2, NDUFB11, CTD-3236F5.1, HMGN2P20, COX20, ATP5MK, NDUFC2-KCTD14, CHCHD5, PMPCAP1, ATP5MF, TMPRSS9, RPS25, OR8D1, SPAG4, AC243756.1, DUSP26, PPIAP14, UBAP1L, RPL34, NAA20, HSBP1,
TSSK2, SNRPGP17, AC009518.2, ANAPC10, RP11-345I18.6, GTPBP8, RPL6P30, SEC61B, TXNDC16, SPIN2B, CYCSP29, RP11-1137G4.5, NUDT3, ROMO1, HMGN1P26, IRGQ, NIPAL1, NDUFV2, RP11-177A2.5, RP11-114H24.4, SMIM11B, NMU, RABL3, RP11-158D2.1, LRP2BP,
RP11-554D14.2, TUBB4BP5, NDUFS6, MTMR3, RPL29, ETFA, DHRS4, IFIT6P, ZNF232, GOLGA2P5, RAD17P1, SLIRP, HMSD, RP11-208P4.1, CTD-3141N22.1, CTD-2526L21.3, DHRS4L2, CLMN, FAM124B, BOLA2, ERCC1, DAP3, KRTAP5-5, CRYZ, BCORP1,
RPL15P21, AC074141.3, OIP5, CIB1, CPAP, MSI1, ZNG1F, GPR52, POM121L7P, LSM1, GAGE1, RPL21, BOC, PSMA5, NR6A1, ATAT1, SLC2A14, ZNF101P2, TMEM156, XPA, SNRPE, RP11-546M4.1, ACAD8, CTC-287O8.1, RALGAPA1
